Transcription factor: SCX (scleraxis bHLH transcription factor)
Species: Homo sapiens
Database: ChEA3 tissue library, adipose
Content: genes co-expressed with the factor in samples of this tissue

Co-expressed genes (300):
MEIG1, TMEM31, OR2AO1P, NEK2P4, CD5L, AC024937.6, AC005363.9, RP11-187C18.3, FAM27B, CCNYL2, CYP2C18, GNRHR2P1, RP11-366M4.11, RP11-479O9.3, RP3-509I19.1, AL353898.1, RP11-974F13.5, RPL23AP70, PRR13P5, BNIP3P28, KRT80, PMS2P10, RP11-74M13.4, ABCC6P2, CTNNA3,
CNKSR1, PACSIN1, UNC45B, CYP2A6, SCN5A, ENO3, CACNA1S, MYL4, SPDYE12, CSRNP3, BMS1P8, DENND10P1, TRIM54, RP11-22B23.1, MYL1, ACTN2, TNNC1, RP11-358L22.2, TNNT2, KLHL41, CAV3, RAB15, BHMT, ACTC1, THAP8,
LRRC14B, RP11-7F17.1, MYH3, CAVIN4, SOX8, SRF, KCNH2, RP11-167P22.4, SSTR5, LRRC75B, JPH2, HJV, SMYD1, RP11-603B24.2, MEGF10, RP11-497H16.5, LRRC71, MYBPH, RP11-466G12.2, EPHB3, PPP2R5B, CACNG1, TUBA1A, DLG3, RAPSN,
DOK7, SMPX, SRL, HNRNPAB, ADPRHL1, XPOTP1, UTS2R, MYOD1, MYL11, CHRNA1, RP11-643G16.3, PRKAG3, MYMK, PAX7, SCT, TMEM238, ITGB6, CTDP1, SMG1P6, CNOT6LP1, RP1-91J24.1, FGFR4, TNNI1, EIF4A1P10, UGT1A7,
RPL7P3, FNDC5, NAP1L1P3, PABPC3, RP11-364L4.1, EIF2S2P3, CHRND, SUMO4, SHD, EIF3EP1, NPM1P46, IPO8P1, RP11-367O10.1, RAB6D, IER5L, SBK2, RPL7AP66, TRIM60P14, GAS2L1P2, VGLL2, CLCF1, TUBBP6, ZNF513, C1QBPP2, EEF1A1P29,
VDAC2P2, AC010492.2, GREP1, PTBP1P, FKBP1C, AC016739.2, RPL10P1, PABPC1P10, PORCN, AC016712.2, FOXJ1, RP11-446E9.1, BTBD10P1, RANP8, RP3-417G15.1, RP4-775C13.1, RPSAP53, MKRN4P, RP11-350E12.5, MMP11, TMEM63B, RYKP1, RP11-85G20.2, RP11-676M6.1, MEMO1P3,
FITM1, RP11-296A18.5, PROS2P, EEF1A1P7, RPS4XP17, ACTN4P1, RPL5P29, RP11-730G20.2, NACA3P, RHBDF1P1, RPS4XP10, ABCG4, RPL4P2, FBXL14, PGK1P2, TCEA1P3, RP4-803A2.1, IRX4, SNAP23P1, RPL17P20, SLC25A5P1, CTAGE1, RPS3AP22, COX6A2, RPL24P4,
RP1-146I3.1, RP11-417L14.1, RPL4P4, HNRNPA1L3, RPL18P13, SLC25A5P5, RPS17P2, RP11-28P17.3, MYL6P2, RP11-490K7.1, NPM1P43, TUBB4BP7, HNRNPA1P43, RP3-486I3.4, PKP4P1, RPSAP31, YWHABP1, AC091654.7, CAP1P2, RP11-7D5.2, PKMP2, EIF4A1P6, RPL34P33, TBPL2, RP11-214N15.5,
ACTG1P11, ACTG1P2, MTHFD2P7, RP1-241P17.4, KRT8P5, RP11-104D3.2, AC099535.4, RPS15AP9, RPL21P13, EIF5P1, RP11-307I14.2, RP11-829H16.2, SRP72P1, TUBB8P9, HNRNPH1P2, CTD-2620I22.2, AC009502.1, CTNNA1P1, RP11-147K6.2, RP3-510O8.3, RP11-543E8.2, RP11-305L7.5, EEF1A1P15, NAP1L1P1, DHX9P1,
HNRNPA1P18, RP11-440K22.1, RPSAP11, USP12PY, PSMC1P11, RP1-4G17.5, BRD7P5, RPL21P6, RP3-406A7.1, RP11-343B5.1, H3P38, RP11-458F8.3, AC006445.6, NUS1P4, BIRC8, SEPTIN7P8, RPSAP28, UBE2D3P1, RP11-329A14.2, RPL7P11, RP11-166J22.1, RP11-138H8.4, CLIC4P3, RPL7AP6, BZW1P1,
CLIC1P1, RPS4XP21, BTF3P7, RP1-182O16.1, BTF3L4P3, CALM2P3, GRK6P1, HLA-G, RP11-126D17.1, TCP1P1, RP11-452K20.1, RPL7P57, RPS23P7, RP11-482L11.1, HMGN2P40, PKLR, RP11-1217F2.1, CCT4P1, RPL12P21, ARL6IP1P1, CTC-398G3.2, UBBP4, CSNK1A1L, VDAC3P1, RPS15AP25,
RP11-39C10.1, HNRNPA1P56, RPL7L1P12, RP11-51O6.1, TUBAP2, HNRNPA3P2, RP11-356M20.1, RANP6, RP11-334L9.1, RP11-795H16.2, SETP3, RP11-367J7.4, CTB-85P21.1, RPSAP23, RP11-313E4.1, RPSAP25, HNRNPA1P64, RP11-77I22.4, EIF5AP2, RPS19P1, PITX3, AC068137.13, RP11-369G6.2, RP11-512F24.1, API5P2
